GO term: NAD-dependent protein lipoamidase activity
Species: Canis lupus familiaris
Database: Gene Ontology annotations
Description: Catalysis of the reaction: (R)-N6-lipoyl-L-lysyl-[protein] + H2O + NAD+ = 2''-O-lipoyl-ADP-D-ribose + L-lysyl-[protein] + nicotinamide.
Identifier: GO:0106419
Parent terms: is a acyltransferase activity, transferring groups other than amino-acyl groups
Aspect: molecular function
Evidence codes: IEA electronic annotation

Genes annotated directly (1):
- SIRT4 (sirtuin 4): enables, IEA
